# PMC8335898-12864 2021 7904 MOESM3 ESM.xlsx-down Fts3 Vs Fs3-Unnamed 7

Organism: Homo sapiens
Source: Enrichr library Rummagene signatures
Set type: gene sets mined from supplementary tables of open-access papers
Resource: https://rummagene.com/

Labelled down (128):
- ACAT2 (acetyl-CoA acetyltransferase 2)
- ACOT12 (acyl-CoA thioesterase 12)
- ACTG1 (actin gamma 1)
- ADGRL1 (adhesion G protein-coupled receptor L1)
- AGBL2 (AGBL carboxypeptidase 2)
- AHSG (alpha 2-HS glycoprotein)
- ANKRD34B (ankyrin repeat domain 34B)
- APOB (apolipoprotein B)
- ARHGAP18 (Rho GTPase activating protein 18)
- ARL5A (ARF like GTPase 5A)
- ATP8B3 (ATPase phospholipid transporting 8B3)
- B4GALNT4 (beta-1,4-N-acetyl-galactosaminyltransferase 4)
- BICD1 (BICD cargo adaptor 1)
- BPNT2 (3'(2'), 5'-bisphosphate nucleotidase 2)
- CAMTA1 (calmodulin binding transcription activator 1)
- CAVIN4 (caveolae associated protein 4)
- CCDC8 (coiled-coil domain containing 8 subunit of 3M complex)
- CD2BP2 (CD2 cytoplasmic tail binding protein 2)
- CDC25B (cell division cycle 25B)
- CENPI (centromere protein I)
- CHML (CHM like Rab escort protein)
- CLDN11 (claudin 11)
- CLTC (clathrin heavy chain)
- CNOT6L (CCR4-NOT transcription complex subunit 6 like)
- COLGALT1 (collagen beta(1-O)galactosyltransferase 1)
- CTC1 (CST telomere replication complex component 1)
- DDX46 (DEAD-box helicase 46)
- DLGAP3 (DLG associated protein 3)
- DNAH17 (dynein axonemal heavy chain 17)
- DNASE1 (deoxyribonuclease 1)
- DNM2 (dynamin 2)
- DONSON (DNA replication fork stabilization factor DONSON)
- DPYS (dihydropyrimidinase)
- FAM117A (family with sequence similarity 117 member A)
- FAM124B (family with sequence similarity 124 member B)
- FKBP3 (FKBP prolyl isomerase 3)
- FREM2 (FRAS1 related extracellular matrix 2)
- GARIN3 (golgi associated RAB2 interactor family member 3)
- GET3 (guided entry of tail-anchored proteins factor 3, ATPase)
- GNG10 (G protein subunit gamma 10)
- GOLIM4 (golgi integral membrane protein 4)
- GPD2 (glycerol-3-phosphate dehydrogenase 2)
- GPRC6A (G protein-coupled receptor class C group 6 member A)
- GRINA (glutamate ionotropic receptor NMDA type subunit associated protein 1)
- HAND1 (heart and neural crest derivatives expressed 1)
- HMGB2 (high mobility group box 2)
- ICAM2 (intercellular adhesion molecule 2)
- IFFO2 (intermediate filament family orphan 2)
- IVNS1ABP (influenza virus NS1A binding protein)
- KAT5 (lysine acetyltransferase 5)
- KIDINS220 (kinase D interacting substrate 220)
- LAMP1 (lysosome associated membrane protein 1)
- LHX5 (LIM homeobox 5)
- LMO1 (LIM domain only 1)
- LRP4 (LDL receptor related protein 4)
- LYSMD2 (LysM domain containing 2)
- MAPRE3 (microtubule associated protein RP/EB family member 3)
- MCM3AP (minichromosome maintenance complex component 3 associated protein)
- METTL21C (methyltransferase 21C, AARS1 lysine)
- MOSPD3 (motile sperm domain containing 3)
- MRC2 (mannose receptor C-type 2)
- MTMR14 (myotubularin related protein 14)
- MUS81 (MUS81 structure-specific endonuclease subunit)
- MYO9B (myosin IXB)
- NELFB (negative elongation factor complex member B)
- NHSL1 (NHS like 1)
- NLRP6 (NLR family pyrin domain containing 6)
- NNT (nicotinamide nucleotide transhydrogenase)
- NR5A1 (nuclear receptor subfamily 5 group A member 1)
- NUMA1 (nuclear mitotic apparatus protein 1)
- ORC5 (origin recognition complex subunit 5)
- PALM2AKAP2 (PALM2 and AKAP2 fusion)
- PAX7 (paired box 7)
- PDE3A (phosphodiesterase 3A)
- PEAK1 (pseudopodium enriched atypical kinase 1)
- PER1 (period circadian regulator 1)
- PHB1 (prohibitin 1)
- PIGQ (phosphatidylinositol glycan anchor biosynthesis class Q)
- PIM1 (Pim-1 proto-oncogene, serine/threonine kinase)
- PLD2 (phospholipase D2)
- PLXDC1 (plexin domain containing 1)
- PNKP (polynucleotide kinase 3'-phosphatase)
- POLR2B (RNA polymerase II subunit B)
- PPP1R26 (protein phosphatase 1 regulatory subunit 26)
- PRR36 (proline rich 36)
- PSMB3 (proteasome 20S subunit beta 3)
- PSMD5 (proteasome 26S subunit, non-ATPase 5)
- RAG1 (recombination activating 1)
- RAG2 (recombination activating 2)
- RBL1 (RB transcriptional corepressor like 1)
- REST (RE1 silencing transcription factor)
- RSPH6A (radial spoke head 6 homolog A)
- SASH3 (SAM and SH3 domain containing 3)
- SCART1 (scavenger receptor family member expressed on T cells 1)
- SDCBP2 (syndecan binding protein 2)
- SEC11C (SEC11 homolog C, signal peptidase complex subunit)
- SERHL (serine hydrolase like (pseudogene))
- SERHL2 (serine hydrolase like 2)
- SFXN4 (sideroflexin 4)
- SHISA7 (shisa family member 7)
- SP4 (Sp4 transcription factor)
- SSBP2 (single stranded DNA binding protein 2)
- TAF1C (TATA-box binding protein associated factor, RNA polymerase I subunit C)
- TBC1D10C (TBC1 domain family member 10C)
- TBC1D20 (TBC1 domain family member 20)
- TBX5 (T-box transcription factor 5)
- TEKT5 (tektin 5)
- TENT4B (terminal nucleotidyltransferase 4B)
- TIMM44 (translocase of inner mitochondrial membrane 44)
- TJAP1 (tight junction associated protein 1)
- TM4SF1 (transmembrane 4 L six family member 1)
- TMEM59L (transmembrane protein 59 like)
- TNFAIP2 (TNF alpha induced protein 2)
- TNFRSF9 (TNF receptor superfamily member 9)
- TOR1AIP2 (torsin 1A interacting protein 2)
- TRIM3 (tripartite motif containing 3)
- TRPA1 (transient receptor potential cation channel subfamily A member 1)
- TSLIG1 (tRNA splicing ligase complex subunit 1)
- TSPAN3 (tetraspanin 3)
- TTYH3 (tweety family member 3)
- TUBB4B (tubulin beta 4B class IVb)
- TUBGCP2 (tubulin gamma complex component 2)
- USP25 (ubiquitin specific peptidase 25)
- WDR6 (WD repeat domain 6)
- ZC3H8 (zinc finger CCCH-type containing 8)
- ZHX2 (zinc fingers and homeoboxes 2)
- ZIC5 (Zic family zinc finger 5)
- ZKSCAN8 (zinc finger with KRAB and SCAN domains 8)

Study: PMC8335898
